Phenotype: Heavy proteinuria
Species: Homo sapiens
Database: Human Phenotype Ontology gene annotations
Description: Severely increased levels of protein in the urine (1000-3000 mg per day in adults).
Identifier: HP:0012597
Synonyms: Severely high blood protein levels
Parent terms: is a Proteinuria

Genes with this phenotype in their diseases (1):
- VPS33A (VPS33A core subunit of CORVET and HOPS complexes): Mucopolysaccharidosis-like syndrome with congenital heart defects and hematopoietic disorders (ORPHA:505248, occasional)
